Transcription factor: ZNF652 (zinc finger protein 652)
Species: Homo sapiens
Database: ChEA3 tissue library, colon
Content: genes co-expressed with the factor in samples of this tissue

Co-expressed genes (300):
ASH1L, CHD9, TNRC6B, LPP, UBN2, SETD2, KMT2C, NIPBL, SCAF11, USF3, BOD1L1, PURA, MACF1, RC3H1, VPS13C, BRD10, HERC1, HELZ, SETBP1, PBX1, KMT2A, ANKRD12, INO80D, MYO9A, ATF7IP,
NHLRC2, KAT6B, HIPK3, BPTF, DMXL1, PLEKHM3, VPS13D, WDFY3, DENND4A, BAZ2B, EVI5, BRAF, SNX27, FOXP2, PPP1R12A, ABCA1, SMAD4, RSF1, SLC8A1, MAP3K2, LATS1, RNF217, ARID2, RUFY3, ZNF264,
NCOA2, AKAP11, MBNL1, UBR2, WDR7, STARD9, SLMAP, SMG1, DMD, BLTP1, ABCA6, NFIA, CLIP1, DICER1, BRWD3, MGA, PRUNE2, USP24, NSD3, RICTOR, RALGAPA1, BMPR1A, NT5DC3, CPLANE1, AC019070.1,
CEP350, USP34, BIRC6, DGKH, ARID1B, VCPIP1, ATXN7, DMXL2, HECTD4, PARD3B, CRYBG3, ZBTB37, KANSL1, ARFGEF1, BNC2, ALMS1, ZC3H6, AC002366.3, KDM5A, IGF1R, AKAP9, RBSN, PLXDC2, BICRAL, NBPF19,
ZNF460, PRKCA, RABGAP1L, ZNF462, PIK3C3, SYNE2, SON, PTCHD1, PPP1R9A, FGD6, CCSER2, JMJD1C, SECISBP2L, MKLN1, MTMR9, ELK4, MON2, RP11-315D13.1, PPP2R3A, EP300, KLF12, POLK, PDS5B, PDE3B, NR2C2,
UBR4, SYDE2, TBC1D1, SETX, NPHP3, DNAJC13, ZYG11B, ITPR1, LNPEP, MYCBP2, AKAP13, ZNF33A, SPG11, NCOA1, FBXL20, FAM13B, RP11-162G10.1, FBXO30, SVIL, KCTD18, ZFAND4, EPS15, ANKHD1, LCOR, TUT7,
PCMTD1, ZFC3H1, NF1, ARHGAP5, TBL1XR1, CEP162, RAB11FIP1P1, DYNC2H1, PIK3CA, HYDIN2, GAB1, TET2, ITSN2, RYR3, FOXO3, ZNF292, TMEM14EP, ZNF808, ACACB, N4BP2, MTRNR2L12, PHF3, RO60, TLK1, TASOR,
PBRM1, LMO3, ZNF106, NCOR1, BRWD1, NIBAN1, HIVEP1, TSC1, EPHA6, RNF150, PRRC2C, ASXL2, DOCK11, RNF180, ERBIN, GK5, RP11-274B21.1, KMT2E, ZNF780B, ZNF609, BCAS3, PGGT1B, PIK3R1, TGFBR3, MYSM1,
XRN1, PPP1R12B, ZNF160, KIF13A, ZNF91, AC005588.2, METTL24, UBR5, ERCC6L2, MED13L, EEA1, CLASP2, ZBED6, FRYL, SOS1, NRIP1, CACNA1C, JMY, MED13, CENPC, NECAB1, TRIP12, UTRN, CACNB2, KLHL24,
AAK1, HOOK3, RP11-225N10.3, ZBTB44, PRR14L, RP11-182I10.2, ARHGEF12, KAT6A, NBPF10, TFDP2, ATXN2, OTUD7B, HIPK1, ZNF208, NOTCH2, PCDHGB8P, PAN3, IFNK, SCAF8, SENP6, TRIO, USP15, CEP68, PPP1CB, STON1,
ZNF117, SHPRH, ZNF407, BLTP3B, INSR, PCNX1, SBF2, ICA1L, TLN1, CYP20A1, PRKAA2, RORA, GON4L, ERC1, AC004076.9, RP11-346E8.1, LRIG2, MRTFB, TULP4, YBX1P3, ARID4A, PPARGC1B, MPV17L, FAT4, SMG1P4,
LYST, IGIP, SMCHD1, GTF2IRD2B, ZNF236, PRDM5, CREBBP, SORBS1, PUM2, DPY19L2P2, ATRX, VPS8, CHD6, EIF2AK2, UBE2CP1, RREB1, CTD-2146O16.1, RAB3GAP2, RCOR3, SLC30A4, BCL11A, ZFP14, ATM, LRRC37A2, TACC1
